Gene list: osteonecrosis
Species: Homo sapiens
Database: Harmonizome dataset GeneRIF Biological Term Annotations
Description: Death of a bone or part of a bone, either atraumatic or posttraumatic. (Experimental Factor Ontology, EFO_0004259)
Set type: biological term
Association: gene-biological term associations from literature-supported statements describing functions of genes
Measurement: association by literature curation

Genes (38):
- ABCB1 (ATP binding cassette subfamily B member 1)
- ADIPOQ (adiponectin, C1Q and collagen domain containing)
- ANXA11 (annexin A11)
- ANXA2 (annexin A2)
- ANXA5 (annexin A5)
- ANXA6 (annexin A6)
- APOA1 (apolipoprotein A1)
- APOB (apolipoprotein B)
- BMP4 (bone morphogenetic protein 4)
- BMP6 (bone morphogenetic protein 6)
- CREBBP (CREB binding lysine acetyltransferase)
- CTNNB1 (catenin beta 1)
- CYP19A1 (cytochrome P450 family 19 subfamily A member 1)
- CYP2C8 (cytochrome P450 family 2 subfamily C member 8)
- DEFB1 (defensin beta 1)
- DEFB103B (defensin beta 103B)
- DEFB4A (defensin beta 4A)
- DKK1 (dickkopf Wnt signaling pathway inhibitor 1)
- F2 (coagulation factor II, thrombin)
- F5 (coagulation factor V)
- HIF1A (hypoxia inducible factor 1 subunit alpha)
- IGFBP3 (insulin like growth factor binding protein 3)
- IL17A (interleukin 17A)
- IL23R (interleukin 23 receptor)
- IL33 (interleukin 33)
- KL (klotho)
- MIR210 (microRNA 210)
- MTHFR (methylenetetrahydrofolate reductase)
- NOS2 (nitric oxide synthase 2)
- NOS3 (nitric oxide synthase 3)
- PON1 (paraoxonase 1)
- PPARG (peroxisome proliferator activated receptor gamma)
- RBMS3 (RNA binding motif single stranded interacting protein 3)
- SERPINE1 (serpin family E member 1)
- SREBF1 (sterol regulatory element binding transcription factor 1)
- TFPI (tissue factor pathway inhibitor)
- TP53 (tumor protein p53)
- VEGFA (vascular endothelial growth factor A)
